Compound: UREA
Species: Homo sapiens
Database: DGIdb

Targets (9):
- RPS6KA3 (ribosomal protein S6 kinase A3): NCI
- WRN (WRN RecQ like helicase): NCI
- HSPB1 (heat shock protein family B (small) member 1): NCI
- CTSB (cathepsin B): NCI
- HNF4A (hepatocyte nuclear factor 4 alpha): NCI
- THPO (thrombopoietin): NCI
- AQP9 (aquaporin 9): NCI
- HSPA4 (heat shock protein family A (Hsp70) member 4): NCI
- HMGB1 (high mobility group box 1): NCI
